Organism: Homo sapiens
Source: DisGeNET, curated associations
Class: Neoplastic Process

Associated genes (7):
- IDH1 (isocitrate dehydrogenase (NADP(+)) 1): score 0.40; CTD; 1 papers
- IDH2 (isocitrate dehydrogenase (NADP(+)) 2): score 0.40; CTD; 1 papers
- DTX1 (deltex E3 ubiquitin ligase 1): score 0.30; CTD; 1 papers
- GDNF (glial cell derived neurotrophic factor): score 0.30; CTD; 1 papers
- HES1 (hes family bHLH transcription factor 1): score 0.30; CTD; 1 papers
- HEY1 (hes related family bHLH transcription factor with YRPW motif 1): score 0.30; CTD; 1 papers
- GFOD3P (Gfo/Idh/MocA-like oxidoreductase domain containing 3, pseudogene): score 0.30; CTD; 1 papers

Disease: Childhood Oligodendroglioma
UMLS: C0280475
